Organism: Danio rerio
Source: Alliance of Genome Resources disease annotations
Evidence codes: IEA electronic annotation

Associated genes (1):
- slc26a2 (solute carrier family 26 member 2): implicated via orthology, IEA based on SLC26A2 (Hsa)

Disease: achondrogenesis type IB
An achondrogenesis that has material basis in mutation in the SLC26A2 gene which results in umbilical or inguinal hernia and a prominent rounded abdomen.
Identifier: DOID:0080055
Synonyms: ACG1B; achondrogenesis, Fraccaro type; achondrogenesis type 1B; Fraccaro achondrogenesis
Parent terms: is a autosomal recessive disease; is a achondrogenesis; is a achondroplasia
